response to cholecystokinin
Rattus norvegicus, Gene Ontology annotations

Any process that results in a change in state or activity of a cell or an organism (in terms of movement, secretion, enzyme production, gene expression, etc.) as a result of a cholecystokinin stimulus.

Identifier: GO:0061847
Parent terms: is a response to peptide hormone
Aspect: biological process
Evidence codes: IDA direct assay

Genes annotated directly (3):
- Chuk (component of inhibitor of nuclear factor kappa B kinase complex): involved in, IDA PMID:12592100
- Crk (CRK proto-oncogene, adaptor protein): involved in, IDA PMID:14622258
- Ikbkb (inhibitor of nuclear factor kappa B kinase subunit beta): involved in, IDA PMID:12592100
